# female germ-line sex determination (GO:0019099)

Organism: Drosophila melanogaster
Source: FlyEnrichr library GO Biological Process GeneRIF Predicted zscore
Set type: genes predicted for the term from their co-expression with genes already linked to it

Genes (86):
- Acf (ATP-dependent chromatin assembly factor large subunit)
- ADD1 (ADD domain-containing protein 1)
- asp (abnormal spindle)
- Bap170 (Brahma associated protein 170kD)
- bin3 (bicoid-interacting protein 3)
- Blm (Bloom syndrome helicase)
- Brca2 (BRCA2, DNA repair associated)
- BRWD3 (BRWD3)
- Capr (Caprin)
- Cenp-C (Centromeric protein-C)
- Chd1 (Chromodomain-helicase-DNA-binding protein 1)
- chif (chiffon)
- chm (chameau)
- cno (canoe)
- CoRest (CoRest)
- CycE (Cyclin E)
- da (daughterless)
- dco (discs overgrown)
- del (deadlock)
- dom (domino)
- dx (deltex)
- E(bx) (Enhancer of bithorax)
- E23 (Early gene at 23)
- east (enhanced adult sensory threshold)
- elg1 (enhanced level of genomic instability 1)
- fs(1)h (female sterile (1) homeotic)
- Fs(2)Ket (Female sterile (2) Ketel)
- G9a (G9a)
- Girdin (girdin)
- Gug (Grunge)
- gwl (greatwall)
- H (Hairless)
- hang (hangover)
- hop (hopscotch)
- Jarid2 (Jumonji, AT rich interactive domain 2)
- Kdm5 (Lysine demethylase 5)
- kis (kismet)
- lin (lines)
- lola (longitudinals lacking)
- mahe (maheshvara)
- mask (multiple ankyrin repeats single KH domain)
- mbt (mushroom bodies tiny)
- Mi-2 (Mi-2)
- mnb (minibrain)
- msl-1 (male-specific lethal 1)
- Mgtor (Megator)
- mu2 (mutator 2)
- mus101 (mutagen-sensitive 101)
- nej (nejire)
- NSD (Nuclear receptor binding SET domain protein)
- Nup153 (Nucleoporin 153kD)
- Nup358 (Nucleoporin 358kD)
- Nup98-96 (Nucleoporin 98-96kD)
- osa (osa)
- ovo (ovo)
- Pcl (Polycomblike)
- Polr2A (RNA polymerase II subunit A)
- polybromo (polybromo)
- Ptp69D (Protein tyrosine phosphatase 69D)
- Ranbp21 (Ranbp21)
- raptor (raptor)
- rictor (rapamycin-insensitive companion of Tor)
- rig (rigor mortis)
- rin (rasputin)
- rno (rhinoceros)
- Rok (Rho kinase)
- Sas-4 (Spindle assembly abnormal 4)
- Scm (Sex comb on midleg)
- Set8 (SET domain containing 8)
- Sfmbt (Scm-related gene containing four mbt domains)
- Sirt1 (Sirtuin 1)
- skd (skuld)
- slpr (slipper)
- smg (smaug)
- SoYb (Sister of Yb)
- spn-E (spindle E)
- srl (spargel)
- ssp2 (short spindle 2)
- Taf4 (TBP-associated factor 4)
- Tao (Tao)
- Tlk (Tousled-like kinase)
- Top1 (Topoisomerase 1)
- Ubr3 (Ubr3 ubiquitin ligase)
- wisp (wispy)
- woc (without children)
- yem (yemanuclein)
